# male meiosis chromosome segregation

Organism: Xenopus tropicalis
Source: Gene Ontology annotations
Aspect: biological process
Evidence codes: IBA biological aspect of ancestor

The cell cycle process in which genetic material, in the form of chromosomes, is organized and then physically separated and apportioned to two or more sets during the meiotic cell cycle in a male.

Genes annotated directly (1):
- tex11 (testis expressed 11): involved in, IBA

Further genes annotated to more specific terms (1):
m1ap

Identifier: GO:0007060
Parent terms: is a meiotic chromosome segregation; part of male meiotic nuclear division
Child terms with annotated genes: male meiosis chromosome separation (1)
